# adult fruitless pIP-j neuron

Organism: Drosophila melanogaster
Source: Alliance of Genome Resources curated wild-type expression

Adult fruitless neuron that develops from the first intermediate neural progenitor to form from neuroblast DM5 during the larval stage (Ren et al., 2016). There are 2 of these cells per hemisphere (Cachero et al., 2010; Ren et al., 2016) and they are part of the pIP-g cluster (Ren et al., 2016).

Genes expressed here (1):
- fru (fruitless): (adult stage, in situ reporter) PMID:20832311

Identifier: FBbt:00110497
Synonyms: fru-pIP-j; pIP-j neuron
Parent terms: is a adult fruitless pIP-g neuron
